# Lysinuric Protein Intolerance (LPI)

Organism: Homo sapiens
Source: SMPDB, Enrichment Map gene sets

Genes (31):
ATP1A1, ATP1A2, ATP1A3, ATP1A4, ATP1B1, ATP1B2, ATP1B3, ATP1B4, CLCNKA, FXYD2, NR3C2, SCNN1A, SCNN1B, SCNN1D, SCNN1G, SLC12A1, SLC12A3, SLC12A6, SLC14A2, SLC1A1, SLC22A2, SLC22A6, SLC38A4, SLC3A1, SLC3A2,
SLC6A20, SLC7A5, SLC7A6, SLC7A7, SLC7A8, SLC7A9

Identifier: SMP0000585
